protein-containing complex destabilizing activity
Saccharomyces cerevisiae S288C, Gene Ontology annotations

A molecular function that involves direct binding to one of the subunits of a protein-containing complex and promoting the dissociation of one or many subunits. This often happens by changing the conformation of the protein being bound, which decreases its affinity for the rest of the complex.

Identifier: GO:0140776
Parent terms: is a molecular_function
Child terms with annotated genes: ATP-dependent protein disaggregase activity (2); microtubule destabilizing activity (2)
Aspect: molecular function
Evidence codes: IDA direct assay

Genes annotated directly (1):
- PRP22 (DEAH-box ATP-dependent RNA helicase PRP22): enables, IDA (part of negative regulation of mRNA cis splicing, via spliceosome; has input SLU7) PMID:40876859

Further genes annotated to more specific terms (4):
CDC48, HSP104, SAP1, YTA6
